Organism: Homo sapiens
Source: miEAA, miRPathDB GO Biological process mature

microRNAs (2):
- hsa-miR-223-3p
- hsa-miR-146a-5p

microRNA set: positive regulation of neuroinflammatory response
